# zymogen granule membrane

Organism: Xenopus laevis
Source: Gene Ontology annotations
Aspect: cellular component
Evidence codes: IEA electronic annotation

The lipid bilayer surrounding a zymogen granule.

Genes annotated directly: located in, IEA (4):
- anxa4.S (annexin A4 S homeolog)
- anxa4.L (annexin A4 L homeolog)
- slc30a2.S (solute carrier family 30 member 2 S homeolog)
- slc30a2.L (solute carrier family 30 member 2 L homeolog)

Identifier: GO:0042589
Parent terms: is a secretory granule membrane; part of zymogen granule
